# positive regulation of macropinocytosis (GO:1905303)

Organism: Homo sapiens
Source: miEAA, GO Annotations indirect mature

microRNAs (36):
hsa-miR-124-3p hsa-miR-5696 hsa-miR-324-3p hsa-miR-21-5p hsa-miR-335-3p hsa-miR-92a-3p hsa-miR-579-3p hsa-miR-664b-3p hsa-miR-564 hsa-miR-1296-5p hsa-miR-4284 hsa-miR-7160-3p hsa-miR-215-5p hsa-miR-3148 hsa-miR-877-3p hsa-miR-548ah-5p hsa-miR-7977 hsa-miR-1250-3p hsa-miR-6895-5p hsa-let-7b-5p hsa-miR-192-5p hsa-miR-340-5p hsa-miR-24-3p hsa-miR-2909 hsa-miR-375-3p
hsa-miR-526b-5p hsa-miR-6781-5p hsa-miR-3609 hsa-miR-6820-3p hsa-miR-96-5p hsa-miR-92b-3p hsa-miR-32-5p hsa-miR-3164 hsa-let-7e-5p hsa-miR-4512 hsa-miR-423-3p
